# secretion

Organism: Danio rerio
Source: Gene Ontology annotations
Aspect: biological process
Evidence codes: IBA biological aspect of ancestor

The controlled release of a substance by a cell or a tissue.

Genes annotated directly (1):
- unc13d (unc-13 homolog D (C. elegans)): involved in, IBA

Further genes annotated to more specific terms (114):
sec24d, syt5b, washc1, vipb, rab25a, snapin, wls, si:dkey-196h17.9, tmem167a, ptprn2, hnf1bb, snap25b, sytl2b, otofa, syt11b, exoc3l2a, exoc6, sycn.1, slc44a4, cdk16, syn2b, sytl3, snap25a, rab11a, ptprna,
snap29, lin7a, rab44, cadpsa, syt7a, lin7b, rims4, syn1, rab11fip1b, park7, rab3b, si:ch211-266g18.6, syn3, chrm3a, sytl5, exoc3l2b, porcn, rab40b, tnfaip2a, svbp, abcb11b, proca1, ptprnb, exoc4, snap23.2,
rims2a, tmem79a, scamp5b, rims2b, rab11fip2, snap47, scamp5a, syt2a, stx1a, exoc7, syt11a, stxbp5l, washc3, mon1a, pdzd11, exoc1, rab13, rims1b, cse1l, pla2g3, nagpa, rab11fip5b, vamp7, vip, hnf1ba,
rab3db, tango2, cplx1, tmem79b, rims1a, syn2a, rab3c, rasef2, si:dkey-45k15.1, sdf4, syt1a, stx17, stxbp5a, exoc3l1, sytl2a, abcb11a, cadpsb, tnfaip2b, snap23.1, stxbp1a, pla2g12b, syt13, trappc11, clnk, rab11fip5a,
sv2a, dchs1b, si:ch73-234b20.5, mia3, syngr1b, sytl1, syt2b, cadps2, pla2g1b, exoc3l4, syt7b, rab3da, syngr2b, rims3

Identifier: GO:0046903
Parent terms: is a transport
Child terms with annotated genes: peptide secretion (7); body fluid secretion (3); canalicular bile acid transport (2); icosanoid secretion (4); secretion by cell (105); secretion by tissue (2); acid secretion (1)
